Gene list: casp1
Species: Homo sapiens
Database: Harmonizome dataset GeneRIF Biological Term Annotations
Description: caspase 1, apoptosis-related cysteine peptidase. This gene encodes a protein which is a member of the cysteine-aspartic acid protease (caspase) family. Sequential activation of caspases plays a central role in the execution-phase of cell apoptosis. Caspases exist as inactive proenzymes which undergo proteolytic processing at conserved aspartic residues to produce 2 subunits, large and small, that dimerize to form the active enzyme. This gene was identified by its ability to proteolytically cleave and activate the inactive precursor of interleukin-1, a cytokine involved in the processes such as inflammation, septic shock, and wound healing. This gene has been shown to induce cell apoptosis and may function in various developmental stages. Studies of a similar gene in mouse suggest a role in the pathogenesis of Huntington disease. Alternative splicing results in transcript variants encoding distinct isoforms. [provided by RefSeq, Mar 2012] (NCBI Entrez Gene Database, 834)
Set type: biological term
Association: gene-biological term associations from literature-supported statements describing functions of genes
Measurement: association by literature curation

Genes (13):
ICOS APP TGFBR2 NLRP3 BAX FOXP3 IL1B NLRP1 CASP1 CARD8 SYK NLRC4 CD52
